MEIS3 (Meis homeobox 3)
Homo sapiens, ChEA3 tissue library, endocrine glands

Content: genes co-expressed with the factor in samples of this tissue

Co-expressed genes (300):
GABRA5, EIPR1, PAFAH1B3, DBN1, CARMIL3, KEAP1, ERC2, RIOK2, KRABD1, ASB14, SELENOS, PPP1R36, DNTTIP1, ARV1, VPS37D, TEX264, SLC17A7, PARD6A, MAGOH, ZMYND12, MYRIP, THAP4, PRCC, DDRGK1, DNAJA2,
ARMC7, GAR1, WDR53, PSME3, UBE2K, PRAP1, SRSF9P1, MAGOHB, CPNE9, CHRNB2, SCAMP3, NBPF17P, ZFPM1, TMEM132C, KRTAP5-4, DERL2, FIP1L1, ALG1L1P, RTN2, FAIM2, LRSAM1, AIMP1, YIPF3, UBE2M, BMP6,
PFKM, HYAL3, CRMP1, ANGPT2, ZP1, TM9SF3, ELL3, ADSS1, PMF1-BGLAP, C20orf96, SLC52A2, CCAR2, GNPAT, TCEAL1, CTD-2550O8.5, PCYOX1L, RP11-195F19.29, WBP4, RASL10A, GDPD1, INS-IGF2, KCND1, GORASP2, CTD-2301A4.3, OSBPL2,
CES1P1, RP11-443P15.2, KIAA1755, DNAAF3, C19orf38, SESN2, GOLGA6L7, DHX32, SLC9B2, CRYZ, AGXT2, RNF214, SEMA4F, GLRA4, TMEM151A, MAP7D1, NOC4L, SNAP91, OPTN, ODAM, GAPDHP29, PTPMT1, NPAS1, DGKQ, NPM1P38,
TRIM8, SLC35A1, CTD-2528L19.4, SGF29, RIGI, MDH1B, PSD, TMEM25, TTC27, CAMKV, GCHFR, CLTB, CCDC181, TMCO6, GRIN1, UBLCP1, APOC4-APOC2, MRPL17, RABEP2, ALKBH3, NR1H2, IKBKG, BLVRA, SEZ6L2, GPS1,
CACNG6, GDPD5, SAP130, NRSN2, NRXN2, CTNNAL1, BRAFP1, HTR3A, ZNF423, CNNM3, RANBP9, SLC35G2, TSKS, EID3, TCEAL9, GS1-393G12.13, RPS16, LARP4P, NT5C3AP1, GAL3ST1, LEPROT, PMFBP1, RP11-169K16.8, RMND1, TPSG1,
USP30, C1orf53, LEP, NOBOX, GET3, AMPD1, NRG3, KRTAP10-11, TDP1, CBY1, SLC35D2, RGS7, EXOSC5, RPS3AP6, PCBP3, THPO, PLEKHA8P1, APOBEC3H, TM2D3, SPATA9, TRAPPC13, ZIM2, TAB1, ARPC4-TTLL3, PDE6D,
ACAN, AC002985.3, ZFYVE21, OPN4, IGSF5, EXOC3L1, CBLC, RP11-154P18.2, PLEKHD1, PCYT2, CSTF2, AL590762.6, RP11-251G23.2, DUSP13B, TRPV6, PRRG2, PDLIM7, PRIMPOL, RP11-33A14.3, RP11-60C6.5, CRHR2, GLOD5, CCDC47, ATP6V1E2, TMEM177,
ZFP69, MTMR14, GPR179, SH3BP5L, RP11-399N22.3, RP5-874C20.8, IGLON5, CSNK1G3, C17orf100, RTL10, GKAP1, MTND4P13, SUFU, MARK4, ACO2, UGT1A7, ABHD4, RP11-315D13.1, WDR38, CCDC74A, SCO2, SLC25A3, NTF3, NUDT10, RP11-436H11.1,
GRIP1, TULP2, SLC2A9, RP13-580B18.1, RPL19P20, TMEM43, PTPRT, TUT1, PPP1R26, RHBDD3, EN1, POLR3GL, SH2D2A, FNTB, TSPAN13, AC016712.2, SBK3, EXOC2, SPTBN4, RPS15AP11, CTC-457E21.5, ECT2L, LAS1L, AMPH, NTNG2,
DYRK4, ADPRM, DAPK3, ALDH3A1, LDAH, NARS1, FLNC, YWHAZP5, TNNT1, FAM171A1, RP11-40H20.5, GJB7, TNNT3, PLAC1, MARCHF4, FTLP10, COX7A2P2, KRT17P5, ARPC5L, RP11-686G8.1, BLOC1S2, RASSF10, RP11-296A16.1, KLC4, MMP27,
SAMD14, MAT2B, KCNQ4, RRP36, HS3ST6, DCTD, DBX2, CA10, CTD-2369P2.10, CTD-2026G22.1, GLI1, RFT1, NPM1P42, ZFP2, SH2D4B, THRAP3P1, TBC1D22A, FUT6, WDR93, NAPB, RSPH1, RP3-369A17.6, CYP3A7-CYP3A51P, NSMCE1, RP11-552F3.12
